Organism: Mus musculus
Source: miEAA, GO Annotations indirect mature

microRNAs (23):
mmu-miR-124-3p, mmu-miR-136-5p, mmu-miR-297b-3p, mmu-miR-466a-3p, mmu-miR-466d-3p, mmu-miR-466d-5p, mmu-miR-466e-3p, mmu-miR-466h-5p, mmu-miR-466i-5p, mmu-miR-466j, mmu-miR-466k, mmu-miR-466l-5p, mmu-miR-466m-5p, mmu-miR-466n-3p, mmu-miR-467f, mmu-miR-467g, mmu-miR-653-5p, mmu-miR-669f-3p, mmu-miR-669m-3p, mmu-miR-669m-5p, mmu-miR-672-5p, mmu-miR-677-5p, mmu-miR-7b-5p

microRNA set: retinoic acid-responsive element binding (GO:0044323)
